Organism: Mus musculus
Source: MSigDB 2026.2.Mm, WikiPathways

Members (6):
Hopx, Gata4, Mstn, Myh7, Gja5, Med13

Gene list: WP_REGULATION_OF_CARDIAC_HYPERTROPHY_BY_MIR_208
Regulation of cardiac hypertrophy by miR 208
Exact source: WP1526
